Organism: Mus musculus
Source: miEAA, TransmiR Transcription factors precursor

microRNAs (2):
mmu-mir-5103, mmu-mir-1983

microRNA set: Brf1
